Organism: Homo sapiens
Source: GTRD 20.06
Method: at least one ChIP-seq meta-cluster of the factor in the promoter, -1000 to +100 bp from the transcription start site

Bound genes (1163):
ENSG00000279025, ZNF398, MRPS33, FAH, UTS2B, MTCO3P12, SSBP1, URGCP, TBCB, PAFAH2, EXOSC3, LOC105372244, TUBG2, ACTA2, AAGAB, FAM151B-DT, PDCL2P2, YBEY, ZNF25, RN7SL19P, PLCE1, DHRS13, ENSG00000225864, FBXO15, ENSG00000267360,
RMRP, SEC23IP, RMP24P1, CACNB3, RPL12, SCN1A, BMS1P4, LONP2, RNU6-142P, KLHDC10, SMG7-AS1, ENSG00000233396, ENSG00000176222, MTR, RNU5A-8P, GFUS, AC006213.2, ENSG00000218698, IDS, TCF12, AC026316.2, CTSC, BEND2, SPOCD1, ENSG00000244479,
CAV2-DT, CWC25, CFAP276, AC135178.4, NR2F2-AS1, PPP6C, AL451085.1, STMN3, RPS6KB1, RUFY1, UTP3, NEAT1, CBX5, ZNF300, MYOM2, RSRP1, TOM1, ENSG00000272822, INTS12, VRTN, MTHFR, ZNF425, NUP58, TPST2, ENSG00000278050,
PMS1, DCLRE1B, TIMM44, WDR70, CCBE1, MSRB2, LOC127814295, AC025370.1, DYRK4, TMEM259, TASOR2, DTD1, PCBP1-AS1, EFCAB7, DYNC2I2, NR1H3, ZNF146, LSM8, CNTLN, PGM1, ACTR3B, RPL24P3, ENSG00000229400, SMG5, ZNF582-DT,
CFAP298, DNAAF19, SMARCD2, RPL36A, INTS14, LINC01981, SSBP2, NRP1, TMEM242, RCC2P4, AC097532.2, KNTC1, ZFP91, PSPC1, PRPF3, FAM187A, ALG10, ZSCAN25, HEMGN, N4BP3, FMC1, C12orf76, LARS2, UFD1, SNAP91,
BRWD3, ENSG00000245750, ZNF396, AC022509.3, ANK3, ACP2, E2F7, PTPN2, PQBP1, FIZ1, LRSAM1, AK6, IL10RA, MRPS18A, GNPDA1, ATG5, ACBD5, GLS2, NCAM1, ENSG00000270166, ENSG00000218574, BMP5, TSHZ2, NR2F1, ENSG00000231162,
AL358933.1, ABCF2, LINC02293, CDKN2C, GATAD1, ENSG00000253204, PAAF1, ENSG00000280232, SCD, RSRC2, CYP1B1-AS1, IGF2BP2, GTPBP3, NOC3L, ARMC5, RNF224, ZNF221, GSTCD, STARD3NL, NUDT17, BMS1P4-AGAP5, OLIG1, ENSG00000230021, GTF3C5, CREBL2,
EEF1D, RNA5S6, HYAL3, NRBF2, MARS1, MARK4, MRPS35, PWWP2A, SCAPER, AC010327.5, ENTPD1-AS1, ZNF821, SERPINB6, POLDIP3, CDK13, CCDC107, ANKEF1, ZBTB7B, ENSG00000204894, HIKESHI, MRPL57, ARHGEF7, BCCIP, COL4A6, HSPD1,
VARS1, ASF1A, ENSG00000250347, RGL2, HTR5A, CAMLG, LOC124900448, NOPCHAP1, GTF2H4, SNAP47, DTL, SCAMP1, SF3A3, NAPG, DNASE1L1, OPTN, DCAF15, EFTUD2, AKR1A1, RFTN1, ELAPOR1, C1orf162, EIF5, DLEU2, NSMCE1,
JPX, GPR161, KPNB1, JMJD1C, CHD3, MTF2, MTMR4, WTAP, ENSG00000280353, RPL3P2, CCDC194, AL590787.1, INTS4, STX16-NPEPL1, SUGT1-DT, ENSG00000272921, SERTAD3, ZNF223, MRPL44, PPP1R8, MIR4727, ZNF568, HLA-F, WDR36, PSMD9,
LINC00486, CORO1A, FAM86B3P, MIR5194, CTNND1, ERLIN2, SIRT7, VPS33B, RNA5SP516, MSL2, PAXBP1, ENSG00000263917, SOD2, CCDC85B, THAP10, MTA3, RN7SL278P, DNAJC25, ENSG00000116957, HSPBP1, POLDIP2, AC067750.1, LINC01411, DYNLL2, PIGG,
MT-TC, PUS10, ENSG00000227864, BAZ2B, ZYG11A, CCNB3, ZNF234, CATSPERT, Y_RNA, GNAL, CTNS, MRPL58, SH2D5, APOBEC3C, NR3C1, ENSG00000252211, RPL27, H1-2, RHOBTB3, EIF2B3, YWHAQ, DPY19L4, ETFA, ZSCAN16-AS1, KLHL20,
NRAV, AC009133.4, HSPE1-MOB4, CXXC1, MIR1302-3, MAN2C1, MT-TA, MBD1, ENSG00000259467, ERVFRD-1, SNHG19, HIRA, ENSG00000259307, MIR6090, ESF1, AC009127.1, MIR194-1, LINC01547, GCLC, LOC124900529, WDR11, MT-TN, MYH16, SERTAD3-AS1, MT-TF,
LINC01535, RGN, SCN8A, ARSK, SNHG7, MIR548AA2, NSMCE1-DT, MAP3K12, RPL36A-HNRNPH2, ENSG00000275693, BOLA3-DT, BCS1L, DNAJB4, RAD50, CBX1, LOC100506235, PTPN4, ENSG00000261717, ENSG00000233547, ARID5B, CEP72, PARK7, ENSG00000278905, GOLGA1, MIR7-3,
AC015849.2, RNU6-1107P, CWC27, BCL2L2-PABPN1, ST3GAL1, SLC35A1, BOLA3, BMPR1A, DHPS, USPL1, COPS7A, POLR2I, SUGT1, ENSG00000231188, ADGRL2, AC145285.3, FILIP1, RAB11A, TTLL1, CEP126, AC135012.2, AC006441.1, VPS26A, DHFR2, KRT18P68,
ITPR1, GOT2, AARSD1, FAABTP, TAF15, ABCD3, SMG7, TAMM41, GALK2, NXPH3, TDP2, NDUFAF5, TYW1, ALDH7A1, CIMAP3, CITED2, SPESP1, LAMTOR5-AS1, ENSG00000272410, TM7SF3, NCAM1-AS2, ZNF302, DCP1A, TFEB, MBLAC2,
WNT2B, ENSG00000254396, EPCIP-AS1, ENSG00000260905, RPL34-DT, CNIH3-AS2, ENSG00000257465, KAZALD1-DT, ORMDL1, AMOT, GLYR1, KIF2A, DUS1L, CA5BP1, MKNK1, NPAT, MRPL54, ANO8, KCNK1, LOC101926964, PREX2, TMC7, ZNF461, MAGOH-DT, ATM,
MATCAP2, GBA1, TIMM17B, OGT, APBA3, ZBTB35, ENSG00000279901, POLD2, TRABD, CMAHP, HDGF, GABPB2, ENSG00000224555, MDP1, PAX9, NFIC, ENSG00000278999, AL160291.1, GRPEL1, CARD8-AS1, CYP4X1, GAPVD1, WEE2-AS1, AL138966.2, METTL5,
TMEM68, MAP1LC3B, PACSIN1, BCL2L2, SERTAD2, IGFLR1, VSTM4, ANXA2R, FAM151B, DPM3, POFUT3, TMEM101, MT-TY, DAXX, ENSG00000224466, IQSEC2, ZNF410, RABGAP1L, H3-3B, POLR3B, AP000755.2, GINS3, DDX55, PPM1K-DT, JMJD4,
LINC01068, ENSG00000278934, CFAP74, HORMAD1P1, ENSG00000237298, ALDH3A2, SS18, AC103703.1, NRSN2, PPM1K, CDK5RAP1, AL360012.1, DISC1, NARS2, CLK3, RPL21P28, ELOVL1, RBMX2, NAA80, MDC1, MAP2K5, ARID1A, VPS51, COX4I1, ZNF550,
MISFA, CAV2, GPR37, TMEM54, PPP4R1, LRP1B, RAF1, ENSG00000259215, AP4B1, UEVLD, RPP40, IGFBP6, ITGA7, APOBEC3D, ENSG00000261348, ZNF566, AC034102.4, ENSG00000226864, PAQR4, ENSG00000278144, RN7SL521P, SMIM14, LAS1L, LPCAT2, MAGOH,
CDC42SE1, NUDCD1, ZNF518A, RMND1, DUSP6, CLUL1, SLC24A1, UBB, ADRA1A, NAE1, ELAC1, ZNF585B, EVI2B, DMAP1, MRPL21, MCMBP, C11orf68, TUBD1, MRPS18C, ENSG00000269054, PLD1, CCDC88A, DEUP1, ENSG00000260669, LINC02953,
ANKRD13C, TPGS1, COMMD4, TMEM79, PRSS27, SEH1L, YBX3, EVI5, ENSG00000265257, CDK12, TMTC2, AL353708.3, NDUFV2, MTIF2, ZNF575, RPS3A, VPS33B-DT, IL2RB, SMPD4P1, VMA12, CCNO-DT, FRA10AC1, CRBN, LPXN, LRRC49,
MIGA2, ENSG00000255776, ENPP3, CCDC90B, KCTD5, PRPF18, ZFP30, ENSG00000271918, BLOC1S1, STRA6, TJP1, MYBBP1A, EIF1, UQCC6, PEX13, AC114271.1, CLIP1, KIF20B, ZNF490, ITCH, CDC42EP4, B4GALT7, ATP6V0A2, RHOC, CLIC4,
TBC1D19, TVP23B, CCDC180, ZNF212, ADNP, ENSG00000283554, ZBTB11, GPA33, MIR5188, CCDC159, RINT1, NSA2, AC006449.6, EPS15, SLC38A6, CLCN6, BRK1, GPI, ENSG00000215154, MITF, ISLR2, ENSG00000229900, ZNF644, ODAD4, CHST11,
CDC45, DZIP3, REEP4, TRPV2, TAF9, ZNF112, DHX38, STAT6, RN7SL262P, MVB12A, ZNF280D, BLOC1S6, ENSG00000255234, AC114956.1, AL645939.4, RNU6-470P, CDC42EP3, RNVU1-15, PLEKHA6, LINC00620, TMBIM6, LOC100506224, SLC35E2B, GEMIN7, RNU5B-4P,
SCAND1, TOR1AIP1, RPL31P61, NRSN2-AS1, LOC124900275, TTI2, PLEKHM3, RC3H2, DTWD1, WDR11-DT, ENSG00000235785, FAF1, DRAP1, PRMT5-DT, ZNF524, PUS7L, SLC33A1, CNN3, ENSG00000267402, RYK, UBC, SSR3, AL158151.3, AC073525.1, TRAM2,
MITD1, PEX3, CCR7, MRPS14, POLR3G, ENSG00000226314, NME9, ROR2, ACTN4, RPL19, C17orf75, POMT2, EP400P1, TLE6, NDUFS7, SMIM14-DT, AC026462.4, NOL12, FRMD4B, CAV1, LINC02941, DIO3OS, RNU6-947P, LINC01775, ZNF607,
SRSF3, NMRAL1, ZSCAN9, KLHL11, RTEL1, GFM2, HMGB1, DAB1, MMP16, ENSG00000270405, MIR4734, RPL7P24, DPP9, LINC01703, PSMA6, AGAP5, GPRC5C, NEMP2, GALE, FAM20C, KBTBD3, PSAP, MAZ, DCPH1, BRD7,
S100A2, DCDC2B, RRAS, SIGMAR1, CKAP4, CCNO, THAP12, COL21A1, WIPI2, DYNLL1, BOLA1, SH3BGRL2, ARID4B, ENSG00000271040, CNNM2, NDUFS3, ARF3, TRAM2-AS1, YARS1, FBXO31, MEAK7, BZW1, TMEM147, ENSG00000274430, ENSG00000258311,
ENSG00000260018, CAND1, KLHDC1, SPOP, ENSG00000256950, SYT4, IREB2, EBLN3P, TXNL4B, ENSG00000250299, WHR1, SAAL1, NUF2, TRIP10, ENSG00000282501, LRP3, LOC105372480, NLRP14, IQCH, RPS4XP20, DERL2, RABEP2, KDSR, RXYLT1, AL118558.3,
ENSG00000258924, HSPE1, G6PC3, SMIM26, ENSG00000231356, C19orf12, EXOSC8P1, MRPL40, ENSG00000271128, ADAT2, MEGF10, FOCAD, DENND2B, ARPC1A, SLC35A3, CSTF2T, TGS1, DNAJC25-GNG10, NHLRC2, SFSWAP, ANP32A, ENPP4, TAOK3, ZNF251, NOAZFP,
PEX11G, TPR, YJU2B, DIAPH1, USP21, NSUN3, HNRNPR, EPS8, ICAM4, RNU4-71P, ENSG00000232105, HELQ, AP3S2, USP15, AC003092.2, METTL16, THTPA, USP31, GON4L, OCEL1, MAPK14, ADIPOR2, C1orf35, UBE2N, COL4A2,
SNX1, RFXAP, ANKRD54, FMR1, SRCAP, ABCB8, TMEM219, CRYM, CIP2A, CCDC9, SNRPE, CDHR3, DUSP22, KIAA0513, COA4, ZNF829, ZNF791, ZNF106, ENSG00000253553, NPAS3, AL136115.1, KPNB1-DT, PTK2, AC005540.1, MAD2L1BP,
UROS, FAM227B, ENTPD6, EIF2D, LGALS13, MYO19, RNU6-1043P, ECHDC1, RNU6-2, RGS14, MNAT1, ATRX, ENSG00000267699, RAD17, MIS12, MRPL30, ZNF582, ESYT1, ENSG00000100101, NME1, RPL7L1, SDAD1, PPP6R1, MIR4676, ENSG00000235868,
PEX14, AASDHPPT, ZBED6, CSDE1, APOO, ITGB3BP, RPL38, LRRC71, TMEM170A, ZNF790-AS1, CALCRL, ATAD3A, GGPS1, ZSCAN20, MRTFA, ZKSCAN3, ENSG00000280194, ENSG00000254929, AL008635.1, ARHGAP29-AS1, ACOXL, TLCD5, ERVK3-1, MCM3AP, ZNF175,
TMEM18, SLX9, KRI1, ZKSCAN4, ENSG00000205464, CEP170, KAZALD1, EML2, NKAP, PRCC, ABCD4, KBTBD4, RTL8B, TIMM21, APC2, TACO1, MIR4662A, UGDH, GNB2, ENSG00000267475, CNBD2, ENC1, ZNF385A, TRMT5, SYP,
NUDT19, CACNG5, EIF3D, NFIA, IL5, IGHMBP2, CEP164, C2CD5, LOC101929408, CDADC1, AURKAIP1, ENSG00000111850, RARS2, ACSL1, ZNF721, SLCO5A1, PHYH, ENSG00000276784, EIF3F, SLC2A1, ENSG00000255254, TSFM, ENSG00000249669, COL4A1, AC118553.1,
PIEZO1, FMC1-LUC7L2, VDAC3, RESF1, SZRD1, RPL34, CIZ1, ACOT13, DCLRE1A, AC090181.2, CNIH3, CSRP1, ITPRIP, MIR4457, ZNF214, EYA4, MLEC, MORF4L1, MIR4530, ETS1, COPS2, GLUD1P3, RIGI, Metazoa_SRP, HMGA2,
RN7SL322P, HGS, UBE3D, SNORD60, HIVEP3, LDAF1, KAT6A, FXYD3, ZNF609, ENSG00000267552, FGF13, ANKRD46, ENSG00000227073, ZNF391, CKAP2, WWP2, ADSL, LOC102724637, TEX38, IRAK4, MIR4662B, KRABD3, STING1, LOC105372710, MED23,
MIR7-3HG, SNRNP27, DPH1, TBX18, RN7SL100P, GPR108, ZNF565, RTEL1-TNFRSF6B, ATG101, CFAP298-TCP10L, ZNF585A, RBPMS, RNF6, PPT1, COL4A5, TBKBP1, RNU6-535P, ENSG00000224510, BRD3OS, GGACT, ZNF571, ABR, TMEM147-AS1, ZNHIT3, TATDN2,
BTK, ATPAF1, MEMO1, APEX2, USP3, RGS5, SREK1IP1, VPS25, KDM1A, TAFA2, DXO, RPL37, SDHAP2, BSDC1, LINC00868, ATXN2L, RPS14, MCM3, RN7SKP276, PAK4, ENSG00000281010, PPP1R15A, PRMT5, EGLN2, KRAS,
SMG8, RPL12P20, NACA, ADAR, RNU5A-5P, BAZ2A, LRRC14B, PAIP2, TBK1, TIMCC, ZNF546, AC068831.6, ENSG00000214322, RPA2, TCERG1, PML, ENSG00000237945, AC011518.1, ENSG00000259522, MED18, STAT1, RNU11, SKIC3, PRRC2B, ENSG00000250667,
ENSG00000275294, NME1-NME2, DDX41, CCDC117, ZNF227, AC137590.2, EXOC1, RNU7-179P, SERTAD1, COX7A2, WIZ, DYNLL2-DT, SIN3B, RN7SL819P, HEBP2, AC091979.1, KRTAP5-14P, ZNF264, HOMEZ, CCDC178, TPD52L1, EDC4, IQCK, KCTD15, ATP2C2-AS1,
SNHG20, MT-RNR1, ZC3H10, METTL3, ENSG00000259418, AC100835.1, COMMD10, TGFBR3, CCDC14, HACD3, LAMTOR5, ASPSCR1, EMC8, SUPT5H, TGFB1, ZSCAN22, ITGA4, ZNF25-DT, ENSG00000279886, ZNF491, TCF4, HCG9, FBXL4, AC008572.1, S100PBP,
SPRED1, METAP2, STRADA, RPL21, LINC02846, TMEM167B, MRTFA-AS1, SNAP23, RAI1, TUBGCP3, FAS, TOMM20, TMEM9, PPP2R2A, SMARCA1, FKBP7, EP300, ZFP1, AARS2, ARK2N, RNA5SP117, SEC14L1, SKA3, NSUN4, NPFFR1,
IPO4, ZNF540, STX16, TRAF7, GALT, USP30, RNU6-1176P, RAI14, ATG16L2, DDX18, ZNF81, NF1, VARS2

Factor: ZNF8 (zinc finger protein 8)
